isomerase activity
Dictyostelium discoideum, Gene Ontology annotations

Catalysis of the geometric or structural changes within one molecule. Isomerase is the systematic name for any enzyme of EC class 5.

Identifier: GO:0016853
Parent terms: is a catalytic activity
Child terms with annotated genes: racemase and epimerase activity (17); cis-trans isomerase activity (29); intramolecular oxidoreductase activity (23); intramolecular transferase activity (26); intramolecular lyase activity (3); macromolecular conformation isomerase activity (138)
Aspect: molecular function
Evidence codes: IBA biological aspect of ancestor; IEA electronic annotation

Genes annotated directly (1):
- DDB_G0268970 (hypothetical protein): enables, IBA

Genes annotated directly: enables, IEA (17):
DDB_G0295681, DDB_G0292710, ppil2, DDB_G0277775, pinA, DDB_G0277669, DDB_G0280877, DDB_G0283815, DDB_G0287563, flpA, ppiH, DDB_G0268358, ech1, DDB_G0274329, ppwd1, DDB_G0279491, ppiD

Further genes annotated to more specific terms (218):
DDB_G0284701, blm, mcm9, mcm7, DDB_G0293064, dafE, psmC2, DDB_G0269890, mcm3, psmC6, gins2, ddx56, DDB_G0281789, trxC, tifA, DDB_G0286567, DDB_G0285243, myoK, ddx1, myoE, pdi2, ddx31, helB1, DDB_G0273177, myoC,
DDB_G0287877, dhx9, DDB_G0273139, ddx49, mcm5, upf1, dicA, DDB_G0268924, DDB_G0292010, ascc3, kif12, ddx51, gpi, psmC1, mcm2, uap56, DDB_G0270032, DDB_G0279107, dhx16, top2mt, ppp2r4, psmC3, DDB_G0289147, DDB_G0273871, ddx20,
DDB_G0275181, tpiA, kif2, DDB_G0275025, DDB_G0280831, rvb2, DDB_G0283061, DDB_G0292108, top2, mlkA, DDB_G0267794, cas1, DDB_G0274483, kif6, ddx27, kif3, DDB_G0278455, DDB_G0269784, DDB_G0277211, myoD, myoA, ku80, pus7, pgmB, impA,
ddx47, DDB_G0295811, DDB_G0278761, helA, DDB_G0280463, DDB_G0280773, fahd2, DDB_G0272384, DDB_G0275227, kif10, pif1, DDB_G0271732, ddx17, repD, DDB_G0274841, dhx8, dhx37, psmC5, DDB_G0275633, DDB_G0275375, trxE, pgmA, ddx18, ddx6, kif9,
DDB_G0270030, ddx55, mai, helC, DDB_G0276631, myoF, myoG, DDB_G0281925, myoH, DDB_G0269452, DDB_G0283399, ppil3, pmmA, myoB, DDB_G0278937, DDB_G0293212, ku70, pus1, DDB_G0285357, DDB_G0284689, DDB_G0286655, DDB_G0285543, DDB_G0290969, DDB_G0289529, DDB_G0279655,
kif11, DDB_G0280913, DDB_G0273611, myoJ, mcm8, DDB_G0290433, DDB_G0277763, BRIP1, erg2, rvb1, myoM, dhx57, DDB_G0274965, top3, cypB, repB, DDB_G0288209, cypD, DDB_G0268334, wrn, DDB_G0282961, cypE, pdi1, DDB_G0290473, DDB_G0268430,
DDB_G0271796, DDB_G0278249, dhx15, DDB_G0272158, DDB_G0292914, mhcA, mlcE, DDB_G0274399, DDB_G0293378, ddx41, helD, top1, ddx24, DDB_G0289455, ascc3l, mpi, myoI, ipi, ddx3, mcm4, ddx52, DDB_G0287165, kif7, srr, ddx10,
DDB_G0268914, ino1, DDB_G0268660, DDB_G0268662, gpmA, DDB_G0281619, ppiA, nola4, rpiA, mcm6, trxD, DDB_G0268288, galE, DDB_G0282715, dhcA, DDB_G0277359, ifdA, kif13, DDB_G0282341, rpe, dhx35, ebp, pus3, DDB_G0268212, kif1,
DG1080, psmC4, kif8, pmmB, ddx5, DDB_G0267952, dhx33, DDB_G0276449, DDB_G0282267, DDB_G0274777, helB2, kif4, aqr, DDB_G0281097, kif5, DDB_G0283309, DDB_G0269986, ddx42
